GO term: cellular response to glucose-phosphate stress
Species: Escherichia coli K-12
Database: Gene Ontology annotations
Description: Any process that results in a change in state or activity of a cell (in terms of movement, secretion, enzyme production, gene expression, etc.) as a result of the accumulation of glucose-phosphate.
Identifier: GO:0036448
Parent terms: is a cellular response to sugar-phosphate stress
Aspect: biological process
Evidence codes: IBA biological aspect of ancestor; IEP expression pattern; IMP mutant phenotype

Genes annotated directly (3):
- setA (sugar exporter SetA): acts upstream of or within, IEP PMID:20971900; IMP PMID:20971900 | involved in, IBA
- setB (sugar exporter SetB): involved in, IBA
- setC (putative exporter SetC): involved in, IBA
